Phenotype: cell death: increased (allyl alcohol)
Species: Saccharomyces cerevisiae S288C
Database: Saccharomyces Genome Database phenotype annotations
Parent terms: is a cell death: increased

Genes whose perturbation gives this phenotype (1):
- GND1 (phosphogluconate dehydrogenase (decarboxylating) GND1): null, classical genetics, increased mortality rate relative to wt after treatment with allyl alcohol PMID:41009611
